intellectual developmental disorder, autosomal dominant 63, with macrocephaly
Homo sapiens, GenCC gene-disease validity submissions

Identifier: MONDO:0032939

Genes (1):
- TRIO (trio Rho guanine nucleotide exchange factor): moderate (autosomal dominant, Ambry Genetics); strong (autosomal dominant, G2P) PMID:26235986 PMID:27418539; strong (autosomal dominant, PanelApp Australia) PMID:26721934 PMID:32109419
